salt and pepper syndrome
Xenopus tropicalis, Alliance of Genome Resources disease annotations

A syndrome characterized by severe intellectual disability, epilepsy, scoliosis, choreoathetosis, dysmorphic facial features and altered dermal pigmentation that has material basis in homozygous or compound heterozygous mutation in the SIAT9 gene on chromosome 2p11.2.

Identifier: DOID:0060470
Synonyms: Amish infantile epilepsy syndrome; GM3 Synthase Deficiency; INFANTILE EPILEPSY SYNDROME; infantile-onset symptomatic epilepsy syndrome; salt & pepper syndrome; SALT AND PEPPER DEVELOPMENTAL REGRESSION SYNDROME
Parent terms: is a autosomal recessive disease; is a epilepsy; is a syndrome
Evidence codes: IEA electronic annotation

Associated genes (1):
- st3gal5 (ST3 beta-galactoside alpha-2,3-sialyltransferase 5): implicated via orthology, IEA based on ST3GAL5 (Hsa)
